Rib Fusion MP:0000154
Mus musculus, Enrichr library MGI Mammalian Phenotype Level 4 2024

Set type: genes associated with a phenotype
Resource: http://www.informatics.jax.org/

Genes (75):
- Acvr2b (activin receptor IIB)
- Axin1 (axin 1)
- Bmp7 (bone morphogenetic protein 7)
- Brd2 (bromodomain containing 2)
- Brinp3 (bone morphogenetic protein/retinoic acid inducible neural specific 3)
- Cdx1 (caudal type homeobox 1)
- Chtop (chromatin target of PRMT1)
- Cirsr (corepressor of RBPJ and splicing regulator)
- Cst6 (cystatin E/M)
- Cyp26a1 (cytochrome P450, family 26, subfamily a, polypeptide 1)
- Dcaf15 (DDB1 and CUL4 associated factor 15)
- Deaf1 (DEAF1, transcription factor)
- Dlk1 (delta like non-canonical Notch ligand 1)
- Dll3 (delta like canonical Notch ligand 3)
- Dmrt2 (doublesex and mab-3 related transcription factor 2)
- Dvl2 (dishevelled segment polarity protein 2)
- Eya1 (EYA transcriptional coactivator and phosphatase 1)
- Fgfr1 (fibroblast growth factor receptor 1)
- Flnb (filamin, beta)
- Foxc2 (forkhead box C2)
- Gnai3 (G protein subunit alpha i3)
- Gsc (goosecoid homeobox)
- Hes7 (hes family bHLH transcription factor 7)
- Hoxa5 (homeobox A5)
- Hoxb7 (homeobox B7)
- Hoxb8 (homeobox B8)
- Hoxb9 (homeobox B9)
- Kat2a (K(lysine) acetyltransferase 2A)
- Kif7 (kinesin family member 7)
- Kmt2a (lysine (K)-specific methyltransferase 2A)
- Lfng (LFNG O-fucosylpeptide 3-beta-N-acetylglucosaminyltransferase)
- Lrp6 (low density lipoprotein receptor-related protein 6)
- Marveld3 (MARVEL (membrane-associating) domain containing 3)
- Mbtd1 (mbt domain containing 1)
- Mdfi (MyoD family inhibitor)
- Meox1 (mesenchyme homeobox 1)
- Mesp2 (mesoderm posterior 2)
- Mks1 (MKS transition zone complex subunit 1)
- Myf6 (myogenic factor 6)
- Ndc1 (NDC1 transmembrane nucleoporin)
- Npat (nuclear protein in the AT region)
- Nrarp (Notch-regulated ankyrin repeat protein)
- Pcgf2 (polycomb group ring finger 2)
- Pcgf6 (polycomb group ring finger 6)
- Pdgfra (platelet derived growth factor receptor, alpha polypeptide)
- Pds5b (PDS5 cohesin associated factor B)
- Phc2 (polyhomeotic 2)
- Pnn (pinin)
- Pofut1 (protein O-fucosyltransferase 1)
- Psen1 (presenilin 1)
- Psph (phosphoserine phosphatase)
- Ptk7 (PTK7 protein tyrosine kinase 7)
- Rarg (retinoic acid receptor, gamma)
- Ripply2 (ripply transcriptional repressor 2)
- Ror2 (receptor tyrosine kinase-like orphan receptor 2)
- Rpl38 (ribosomal protein L38)
- Scube3 (signal peptide, CUB domain, EGF-like 3)
- Sema3a (sema domain, immunoglobulin domain (Ig), short basic domain, secreted, (semaphorin) 3A)
- Six1 (sine oculis-related homeobox 1)
- Smarcad1 (SNF2 related chromatin remodeling ATPase with DExD box 1)
- Ssbp3 (single-stranded DNA binding protein 3)
- T (brachyury, T-box transcription factor T)
- Tbx18 (T-box18)
- Tbx6 (T-box 6)
- Tcf15 (transcription factor 15)
- Tcof1 (treacle ribosome biogenesis factor 1)
- Tgfb2 (transforming growth factor, beta 2)
- Tgfbr3 (transforming growth factor, beta receptor III)
- Traf4 (TNF receptor associated factor 4)
- Ttc21b (tetratricopeptide repeat domain 21B)
- Uncx (UNC homeobox)
- Vangl2 (VANGL planar cell polarity 2)
- Wdr19 (WD repeat domain 19)
- Wnt5a (WNT family member 5A)
- Zeb1 (zinc finger E-box binding homeobox 1)
